Organism: Homo sapiens
Source: Enrichr library DisGeNET
Set type: genes associated with a disease
Resource: https://www.disgenet.org

Genes (265):
TKCR, TP63, FMR1, EP300, STS, AVP, GLI3, RIMS2, RBBP8, LGALS13, TNFRSF1B, HMOX2, HSPA4, PGR-AS1, MAG, KCNQ1OT1, CD2AP, TNXB, RAI1, CHDH, IGF2, CLRN1, SGSM3, CYP11A1, EEC1,
CNBP, CYP2B6, KRT8, MSH2, SLC4A4, BCL2, SATB2, SLC26A4, STAT5B, PEX2, LYST, SRRM2, SP110, FGFR2, NLRP3, CREBBP, VWF, THRB, DLD, CDC42, DNMT3B, ZEB2, MKKS, EGF, SLC25A10,
WG, UBE3A, SHANK3, CDK4, AHSG, GATA1, FOXP3, TTF1, CALR, MEFV, KANSL1, GOSR2, PPARG, MT-TK, ADRB1, MC2R, MFRP, COL1A1, POMC, SLC16A2, IL6, PTBP1, TP53, EDNRA, SOX9,
COL3A1, TH, STRA6, CD34, MTTP, MKRN3, APC, RAD51, SKIC3, LIF, CHGA, MNX1, TNFRSF11B, SCN4A, CXCL12, COL1A2, SLC25A4, KIR3DL1, PTCH1, DRD3, COL2A1, DCX, SLC3A2, CD59, CXCL10,
ATR, KIT, NPHS2, GRIK2, CXCR4, BUD13, PMS2, CHRM1, GHR, APOE, MEA1, PLA2G6, CASR, CSH1, SH2D1A, TBCE, PSTPIP1, TOR1A, SLC5A4, GHRHR, PDE3A, AR, SOX10, MLH1, MUL1,
MUTYH, NUFIP2, LOXL1, RO60, TXNRD2, KCNA3, LMX1B, PML, NR3C1, CBR1, NSD1, CBLL2, ZBTB20, SKIC2, KCNQ1, FMR1-IT1, TBX5, ABCB4, RET, TCOF1, CYP11B1, F9, SYCE1, SLC5A2, TKT,
CCL2, HUWE1, HPT, SOD1, NELFE, GEM, FGFR1, TNF, FTL, DLX6, IL2, MSH6, FOXP1, PON1, PRNP, TFRC, RYR1, HPSE2, HSD11B2, MIR93, PAFAH1B1, ACE, PKP1, DGCR, THPO,
PRKN, VDR, AGPAT2, RBMS3, RUNX1, RLS1, LIG1, VHL, WFS1, ARHGEF3, EHMT1, LGI1, ZFP36, CBLIF, CCNDBP1, BUB1B, TSPY1, ABL1, TRIM21, TSC2, MEN1, GRK5, ANPEP, PGF, VPS13B,
GATA2, KCNH2, FANCC, SLC33A1, LPIN2, MAEL, FBN1, USB1, IL12RB1, TWIST1, CEP290, CYP17A1, PDLIM5, KCNJ2, SCN1A, FIP1L1, PTPA, PTH, PROP1, RAC2, PNO1, SNORD116@, CSF2, HPGD, ATM,
CYP11B2, IGF1, EPHX1, ZMYM2, CSH2, TTR, SCN5A, KCNQ2, MRC1, MYO5B, GNA11, ENG, DKC1, DLX5, BTBD9, PTHLH, ERCC6, CRBN, CHST3, ADAMTS18, AGTR1, PGBD3, ATRX, ALS2, FLCN,
CNTN4, PROKR2, PROK2, REN, LAMC2, DRD2, INSR, TBX1, LPL, SGCE, EDA, HMGN1, CYP19A1, CEL, FLT1

Gene list: Trichohepatoenteric Syndrome
